Organism: Homo sapiens
Source: Harmonizome dataset PID Pathways
Set type: pathway
Association: protein-pathway associations from curated pathways
Measurement: association by literature curation

Genes (28):
AKAP5 BATF3 CABIN1 CD40LG CHP1 CSF2 FASLG FKBP1A FOS FOSL1 IFNG IL2 IL2RA IL3 IL4 JUN JUNB NFATC1 NFATC2 NFATC3 POU2F1 PPP3CA PPP3CB PPP3R1 PRKACA
PTGS2 RCAN1 RCAN2

Set: Calcium signaling in the CD4+ TCR pathway
Link: http://public.ndexbio.org/#/network/5294f70b-618f-11e5-8ac5-06603eb7f303
